Organism: Homo sapiens
Source: Enrichr library Rummagene signatures
Set type: gene sets mined from supplementary tables of open-access papers
Resource: https://rummagene.com/

Labelled down (228):
A2M, ABCA8, ADAM28, ADAMDEC1, ADAMTS1, ADD3, ADH1A, ADH1B, ADH1C, ALDH1A1, ANAPC16, ANGPTL1, AP1S2, APLP2, APOE, ARHGAP15, BCAM, BMP4, BTG1, BTG2, C7, CADM3, CALM2, CAV1, CAVIN2,
CCL11, CCL13, CCL2, CCL8, CCN5, CCNL1, CD320, CD36, CD59, CD74, CD81, CD9, CDKN1A, CEBPD, CFD, CIRBP, CKB, CLDN5, CLEC3B, CLU, CNBP, COX7A1, COXFA4L2, CRIP2, CRYAB,
CSRP2, CST3, CTSC, CXCL12, CXCL14, CYGB, DDX5, DNAJA1, DPT, DST, EBF1, EFEMP1, EGR1, EIF1, EMP2, EPB41L2, EPHX1, F10, F3, FABP1, FABP4, FABP5, FABP5P3, FAM107A, FCGRT,
FHL1, FOS, FOSB, FRZB, FUS, FXYD1, GADD45B, GADD45G, GNG11, GPM6B, GPX3, GSN, H3-3A, H3-5, HAPLN1, HLA-DRA, HLA-DRB1, HLA-DRB3, HLA-DRB4, HLA-DRB5, HSP90AB1, HSP90AB3P, IER2, IFI27, IFI27L1,
IFI27L2, IGFBP6, IL6ST, INTS6, IRF1, ITIH5, ITM2A, ITM2B, JCHAIN, JUN, JUNB, KLF2, KLF4, LGI4, LITAF, LMNA, LSP1, LTBP4, MAFF, MATN2, MEF2C, MFAP4, MFAP5, MGLL, MGP,
MT-ATP6, MT-CO2, MT-CO3, MT-CYB, MT-ND1, MT-ND2, MT-ND3, MT-ND4, MT-ND5, MYH11, MYLIP, N4BP2L2, NDRG2, NFIA, NFIB, NFKBIA, NHERF2, NOP53, NOVA1, NRN1, OGN, PCOLCE2, PDK4, PDLIM1, PEBP1,
PHGR1, PI16, PLAC9, PLAT, PLPP1, PLPP3, PLVAP, PMP22, PNISR, PNRC1, PPP1R10, PPP1R14A, PPP1R15A, PRNP, PROCR, PTN, RAMP2, RBP1, RGS5, RHOB, S100A4, SAMHD1, SCARA5, SCN7A, SCPEP1,
SELENOP, SELENOW, SEMA3B, SERTAD1, SFRP1, SKP1, SLC2A14, SLC2A3, SLPI, SNCG, SOCS3, SOD1, SOD3, SON, SORBS2, SPARCL1, SPP1, SPRY1, SPTBN1, SRGN, SRP14, SRSF3, SRSF5, SRSF7, STAT3,
STMN2, STOM, TACC1, TCF21, TCIM, TFPI, TGFBR2, TINAGL1, TM4SF1, TMEM100, TMEM176A, TMEM176B, TMEM59, TNXA, TNXB, TPPP3, TSC22D3, TXNIP, UBB, UBC, VAMP2, VAMP5, WSB1, YBX3, ZBTB16,
ZC3HAV1, ZFP36, ZFP36L2

Gene set: PMC9276750-41416 2022 1748 MOESM3 ESM.docx-0-Genes Sign DOWN In FAP Stromal Cells
Study: PMC9276750
